# CDK11B (cyclin dependent kinase 11B)

Organism: Homo sapiens
Source: KEA3, prePPI library
Content: binding partners predicted by PrePPI

Interacting proteins (515):
TTBK2, MAPK6, NUDT21, CELF6, INSR, CELF1, RIOK3, YWHAG, CLK2, EGFR, CRNKL1, STK4, GAK, MAST4, NUAK1, MAP2K6, ARL8A, DYRK3, STK38L, ROCK2, CDK1, BRF1, CDK19, AURKB, ING5,
STK25, ATM, RASA1, HIRA, RYK, HECTD1, PAN2, HSP90AA1, LIMK1, SRSF5, AP3D1, PAK6, SPOP, BUB1, CASP8, HSPA4, MASTL, CDK5R1, CAMK2A, SNRNP35, MAPK4, NEK8, PTPN11, RNASEL, SRSF10,
RET, DYRK1A, MAP3K13, EP300, SF3A1, NCOR1, ROR1, MAP3K8, HSPA2, HNRNPA1L2, RBMY1F, ARAF, PUF60, MAP2K5, TLK2, MAP2K1, SLK, MAP3K7, PCNT, DDX41, BCAR1, PIM2, HNRNPD, YWHAQ, KSR1,
PRKAR2A, IRAK4, MKNK1, MAP3K15, MAPKAPK2, ESR1, ABL2, CDC37, MAP3K14, ULK1, CTNNB1, BMX, PRKG2, PRPF40A, NEK4, SNRNP40, LMTK1, CCND1, CCNG1, MAP3K5, YWHAZ, FEM1A, WDR12, SF3B2, MINK1,
SFN, CSNK1G2, PRKCE, SNRPB2, TNIK, RBM8A, TRIM28, ITK, TPPP, CSNK1A1L, SMG5, CHEK1, TGM2, EPHB3, ANKRD28, NUAK2, SMC3, HNRNPM, CCNA2, HNRNPA0, RPA1, ULK2, PRKACG, YWHAB, PRKCH,
PXK, YWHAE, VDR, CSNK2A3, ASB6, HNRNPA1, RANBP9, FGFR3, PHKG2, RBM10, PPWD1, KDM4B, PSMD10, PRP4K, PSMD4, STAT1, NCBP2, MAPK1, CDK11B, PHKG1, SIK3, TGFBR1, RPS6KB2, MARK2, GOLGA4,
BARD1, PRPF19, RNPS1, MBNL1, ANAPC4, RPS6KC1, PIK3CA, MAST1, PRKCD, JAK3, TAOK1, PDPK1, MARK3, TAOK3, MAP3K3, ADRB2, RPS6KA1, CSNK1E, TAOK2, DAB2, IGF2BP1, STRAP, CSNK2A2, CCNA1, CDK8,
RBM15B, CSNK1A1, SNRNP70, PYGO2, ADAM10, SEPTIN7, DDR1, PTK7, BRSK2, TNKS, MAP3K10, CSK, NOTCH1, NEK1, ELAVL1, U2AF2, HDAC1, IBTK, SIK1, SRSF9, STK17B, MAP3K20, CAMK1D, RRAGC, PRKAA2,
ZRSR2, PAK4, MAPK3, SNW1, SOCS2, TAF1L, HNRNPL, GRK6, NTRK1, CCNF, MAP2K7, POU2F1, CASP1, MAPKAPK5, CWC22, MSN, RAD23B, BUB1B, TRIB2, ULK3, PRKD1, HNRNPU, PBK, FGFR4, ASZ1,
ROCK1, KALRN, KATNB1, EXTL3, SIN3A, PTCD2, FGFR2, CCND2, TH, CDK4, PSMD1, CETN2, NEK2, ANKRD37, HSPA8, CAMK1, BLK, MAP3K12, NUP43, LATS1, AKT1, NIM1K, CAMK2D, PKMYT1, PLS3,
CHUK, PTK2, ING4, MAP3K4, CDK18, RAP1A, NCBP1, GNB1, KIT, COQ8B, GRK4, WDR83, MAP2K3, AP4M1, RAD21, ACVR1C, AKT3, CDK5, PRKACA, STK32A, CUL4A, CSNK1D, AAK1, TP53BP2, STK3,
CDK7, CIT, CCNK, PNKP, SEH1L, LRRK2, ACVR1B, NLK, COQ8A, GRB2, DHX15, TTK, CCNE1, PRKCA, NFKBIZ, PRKCB, PAFAH1B1, THOC3, SNRPD2, AURKC, RPS6KA2, STK32B, MATK, TRIB1, PAK2,
CDC27, PARP1, CDK2, STK17A, HSP90AB1, MAP4K1, CDKN2A, CUL1, NCK1, SRPK2, DGKZ, TRIB3, PRKG1, STK40, PTK2B, RPTOR, LATS2, ZFP36, CAMKK2, MAP4K2, BMPR2, NEK3, WEE1, CAMK2G, CDC42BPB,
CLK3, RPS6KA3, SGK3, PDGFRB, STK11, SRSF4, GSK3B, SART3, HNRNPA2B1, UBR2, CCNG2, JMJD6, MYOD1, SCYL1, PAK5, CCNB2, MAPK14, GRK2, FGFR1, STK32C, PRPF4, ERN2, RPS27A, PLA2G6, USP39,
UBE2I, MELK, MAP3K6, MRE11, SRSF6, CCND3, IRAK1, PABPC1, VRK3, MAP4K4, DMPK, CDC42BPA, SOCS6, NRBP1, TEC, RPS6KB1, VCP, PRPF40B, ITCH, SNRK, CDK9, NOTCH2, AKT2, NPM1, SIRT1,
CCNY, PIN1, STAT3, HIPK1, CCNB1, RBMY1E, SRC, DAPK2, LRRK1, CUL3, KAT7, SRSF1, PLK4, DYRK2, FYN, TCEA2, PAK1, LIMK2, KSR2, HNRNPR, MAPK9, MYLK, NONO, PRKAA1, SCYL2,
HNRNPF, DCLK1, SMAD3, ACAP2, CASK, AP2M1, WEE2, CELF3, PAK3, PRKACB, DDX5, RBMX, SRSF7, PRKCZ, NCK2, RAF1, DNAJC2, GNAI2, RBM25, URM1, CTR9, CDKL3, RBM5, PRKCQ, MSH6,
DHX9, MAP4K3, TPR, CDC5L, PLK2, CASP3, TNKS2, OXSR1, SRPK1, WDR48, GSK3A, CUL5, SART1, EIF2AK1, AURKA, RBM4, ABTB2, GRK5, RB1, MAPK8, CPSF7, CDK11A, HNRNPH1, CLK4, CSNK2A1,
SYNCRIP, ABL1, STK36, SF1, BTRC, BRAF, SREK1, PRKD2, CCNYL1, CCNT1, ERBB2, RBM39, RARA, MKNK2, CAMKK1, RAD50, NEK9, PPP1R16A, MAST2, HNRNPC, GABPB1, EPHA10, RBBP7, CDC40, CCNL2,
WNK3, NPR1, SFPQ, CDC42BPG, PLK1, ERN1, FEM1C, DAPK3, STK38, CELF4, CDC20, FRK, PIK3R4, STRADA, CDK13, DSTYK, AMHR2, MEPCE, DYRK1B, ILK, ABI1, NEK6, PLK3, EPHA5, SUMO1,
SF3B4, DAPK1, TBCK, CAMK4, EIF3F, CPSF6, ANKMY2, MAST3, PRKCI, PLRG1, MAP3K11, MAP4K5, TESK2, KAT2B, GRK3
